# L-isoleucine catabolic process

Organism: Bos taurus
Source: Gene Ontology annotations
Aspect: biological process
Evidence codes: IBA biological aspect of ancestor; IEA electronic annotation; ISS sequence or structural similarity

The chemical reactions and pathways resulting in the breakdown of L-isoleucine.

Genes annotated directly (5):
- BCAT2 (branched chain amino acid transaminase 2): involved in, IBA
- HSD17B10 (hydroxysteroid 17-beta dehydrogenase 10): involved in, IEA; ISS
- LOC785193 (branched-chain-amino-acid aminotransferase, cytosolic-like): involved in, IBA
- ACAT1 (acetyl-CoA acetyltransferase 1): involved in, IEA
- ACADSB (acyl-CoA dehydrogenase short/branched chain): involved in, ISS; IEA

Identifier: GO:0006550
Synonyms: isoleucine breakdown; isoleucine catabolism; isoleucine degradation
Parent terms: is a branched-chain amino acid catabolic process; is a proteinogenic amino acid catabolic process
